Structure: presumptive bulbus arteriosus
Species: Danio rerio
Database: Alliance of Genome Resources curated wild-type expression
Description: Portion of tissue that is part of the heart tube and will become the bulbus arteriosus.
Identifier: ZFA:0001712
Parent terms: is a anatomical entity; is a portion of tissue; part of heart tube
Aspect: zebrafish anatomy

Genes expressed here (9):
- cadm4 (cell adhesion molecule 4): (Pharyngula:Prim-15, RNA in situ) PMID:24813897; (Pharyngula:Prim-5, RNA in situ) PMID:24813897
- dre-mir-143-1 (microRNA 143-1): (Pharyngula:Prim-25, RNA in situ) PMID:20460367
- fosl2 (FOS like 2, AP-1 transcription factor subunit): (Pharyngula:Prim-25, RNA in situ) PMID:26732840; (Pharyngula:Prim-5, RNA in situ) PMID:26732840
- ltbp3 (latent transforming growth factor beta binding protein 3): (Pharyngula:Prim-25, RNA in situ) PMID:24813897; (Pharyngula:Prim-25, RNA in situ) PMID:21623370; 4 more
- mef2cb (myocyte enhancer factor 2cb): (Pharyngula:Prim-25, RNA in situ) PMID:24813897; (Pharyngula:Prim-25, RNA in situ) PMID:25038045; 2 more
- myh7 (myosin heavy chain 7): (Pharyngula:Prim-5, RNA in situ) PMID:24813897; (Pharyngula:Prim-5, RNA in situ) PMID:18479184; 2 more
- myl7 (myosin, light chain 7, regulatory): (Pharyngula:Prim-25, RNA in situ) PMID:26732840; (Pharyngula:Prim-5, RNA in situ) PMID:26732840; 1 more
- nkx2-5 (NK2 homeobox 5): (Pharyngula:Prim-5, RNA in situ) PMID:24813897; (Pharyngula:Prim-5, RNA in situ) PMID:29194345; 1 more
- tgfb3 (transforming growth factor, beta 3): (Pharyngula:Prim-5, RNA in situ) PMID:21623370
